# terminal bouton

Organism: Homo sapiens
Source: Gene Ontology annotations
Aspect: cellular component
Evidence codes: IBA biological aspect of ancestor; IDA direct assay; IEA electronic annotation; ISS sequence or structural similarity; TAS traceable author statement

Terminal inflated portion of the axon, containing the specialized apparatus necessary to release neurotransmitters. The axon terminus is considered to be the whole region of thickening and the terminal bouton is a specialized region of it.

Genes annotated directly (10):
- CAD (carbamoyl-phosphate synthetase 2, aspartate transcarbamylase, and dihydroorotase): located in, ISS; IEA
- SLC4A8 (solute carrier family 4 member 8): located in, ISS (part of hippocampal formation; part of hippocampal mossy fiber); IEA
- RAB3A (RAB3A, member RAS oncogene family): located in, ISS (part of CA1 field of hippocampus; part of CA3 field of hippocampus); ISS (part of hippocampal neuron); IEA
- PRNP (prion protein (Kanno blood group)): part of, IEA
- GHRH (growth hormone releasing hormone): is active in, IBA | located in, ISS; IEA
- USH2A (usherin): colocalizes with, ISS
- UNC13B (unc-13 homolog B): is active in, IBA | located in, ISS
- CABP4 (calcium binding protein 4): located in, TAS PMID:15452577
- LRRK2 (leucine rich repeat kinase 2): located in, TAS PMID:21563316; IEA
- RAB5A (RAB5A, member RAS oncogene family): located in, IDA (part of hippocampal neuron) PMID:16141272

Genes annotated directly: is active in, IBA | located in, IEA (4):
NMU OPHN1 AP3D1 PRSS12

Genes annotated directly: is active in, IBA (14):
- CPLX3 (complexin 3)
- CPLX2 (complexin 2)
- UNC13A (unc-13 homolog A)
- NAPA (NSF attachment protein alpha)
- CPLX1 (complexin 1)
- NAPB (NSF attachment protein beta)
- CPLX4 (complexin 4)
- SCGN (secretagogin, EF-hand calcium binding protein)
- SLC18A2 (solute carrier family 18 member A2)
- CALB1 (calbindin 1)
- SLC18A1 (solute carrier family 18 member A1)
- UNC13C (unc-13 homolog C)
- SLC18A3 (solute carrier family 18 member A3)
- CALB2 (calbindin 2)

Genes annotated directly: located in, ISS (5):
- AAK1 (AP2 associated kinase 1)
- GRIK3 (glutamate ionotropic receptor kainate type subunit 3)
- GRIN1 (glutamate ionotropic receptor NMDA type subunit 1)
- SYNJ1 (synaptojanin 1)
- TBC1D24 (TBC1 domain family member 24)

Genes annotated directly: located in, IEA (12):
KCNC2 GRIK2 AP1S1 NTSR1 SNCA PRKN NPY ADORA1 NTRK2 CNGB1 OXT SYP

Further genes annotated to more specific terms (2):
MICAL1 TNN

Identifier: GO:0043195
Synonyms: bouton; presynaptic bouton; synaptic bouton; terminal button
Parent terms: is a presynapse; part of axon terminus
Child terms with annotated genes: hippocampal mossy fiber expansion (2)
